Relations of Homo sapiens EEPD1 in curated interaction databases, through Pathway Commons

EEPD1 interacts with ANKRD50 (BioGRID) [PMID 33961781]; APP (BioGRID) [PMID 21832049]; CERS2 (BioGRID) [PMID 33961781]; CIAO1 (BioGRID) [PMID 23891004]; CRYAA (BioGRID) [PMID 24453475]; DPM2 (BioGRID) [PMID 33961781]; FEM1A (BioGRID) [PMID 33961781]; FSD1 (IntAct/BioGRID) [PMID 26186194, 28514442, 33961781]; FYTTD1 (IntAct/BioGRID) [PMID 26186194, 28514442]; GAGE5 (BioGRID) [PMID 33961781]; GJB7 (IntAct/BioGRID) [PMID 28514442, 33961781]; GRIP1 (IntAct/BioGRID) [PMID 32296183]; HNRNPL (BioGRID) [PMID 28611215]; ISG20 (IntAct/BioGRID) [PMID 28514442, 33961781]; KRAS (BioGRID) [PMID 34079125]; MALL (BioGRID) [PMID 33961781]; MED21 (IntAct/BioGRID) [PMID 28514442, 33961781]; NCSTN (IntAct/BioGRID) [PMID 28514442, 33961781]; PCDHGC3 (IntAct/BioGRID) [PMID 28514442, 33961781]; PIGT (BioGRID) [PMID 33961781]; RHOB (BioGRID) [PMID 34079125]; RSBN1 (IntAct/BioGRID) [PMID 28514442, 33961781]; SDC1 (IntAct/BioGRID) [PMID 28514442, 33961781]; SPATA7 (BioGRID) [PMID 33961781]; STARD6 (BioGRID) [PMID 33961781].
EEPD1 interacts with TIGD5 (IntAct/BioGRID) [PMID 28514442]; TMEM185A (IntAct/BioGRID) [PMID 26186194, 28514442, 33961781]; TRIM67 (BioGRID) [PMID 36215168]; ZBTB18 (IntAct) [PMID 35800763].